Relations of Homo sapiens NDUFC2 in curated interaction databases, through Pathway Commons

NDUFC2 interacts with ACAD9 (IntAct/BioGRID) [PMID 28514442, 33961781]; ANKRD40 (BioGRID) [PMID 33961781]; C3AR1 (BioGRID) [PMID 33961781]; CHCHD4 (BioGRID) [PMID 33961781]; CISD3 (BioGRID) [PMID 27499296]; COA1 (BioGRID) [PMID 33961781]; COA3 (IntAct) [PMID 23260140]; COX6B1 (BioGRID) [PMID 27499296]; CRELD1 (BioGRID) [PMID 33961781]; CSGALNACT2 (IntAct/BioGRID) [PMID 28514442]; DNAJC30 (BioGRID) [PMID 33961781]; ECSIT (IntAct/BioGRID) [PMID 26186194, 28514442, 33961781]; ELAVL1 (BioGRID) [PMID 19322201]; FFAR1 (BioGRID) [PMID 33961781]; FKBP9 (BioGRID) [PMID 31536960]; FUT1 (BioGRID) [PMID 33961781]; GCGR (BioGRID) [PMID 33961781]; GJA8 (BioGRID) [PMID 33961781]; GPR34 (BioGRID) [PMID 33961781]; HSCB (IntAct/BioGRID) [PMID 28380382]; IL2RA (BioGRID) [PMID 33961781]; IMPDH1 (IntAct/BioGRID) [PMID 28514442]; KDSR (BioGRID) [PMID 33961781]; LPAR6 (IntAct/BioGRID) [PMID 28514442]; MAGEA8 (BioGRID) [PMID 33961781].
NDUFC2 interacts with METAP1D (BioGRID) [PMID 33961781]; MT-ND1 (IntAct) [PMID 19688755]; MT-ND2 (BioGRID) [PMID 33961781]; MT-ND4 (IntAct/BioGRID) [PMID 19688755, 33961781]; MT-ND5 (BioGRID) [PMID 33961781]; MTCH2 (BioGRID) [PMID 31536960]; NACC1 (BioGRID) [PMID 33961781]; NDUFA1 (BioGRID) [PMID 33961781]; NDUFA10 (IntAct/BioGRID) [PMID 19688755, 33961781]; NDUFA11 (IntAct) [PMID 19688755]; NDUFA12 (IntAct/BioGRID) [PMID 19688755, 33961781]; NDUFA13 (IntAct/BioGRID) [PMID 19688755, 24344204, 28514442, 33961781]; NDUFA2 (IntAct/BioGRID) [PMID 19688755, 33961781]; NDUFA3 (BioGRID) [PMID 33961781]; NDUFA4 (IntAct) [PMID 19688755]; NDUFA5 (IntAct) [PMID 19688755]; NDUFA6 (IntAct/BioGRID) [PMID 12611891, 19688755, 33961781]; NDUFA7 (IntAct/BioGRID) [PMID 19688755, 33961781]; NDUFA8 (IntAct/BioGRID) [PMID 19688755, 26186194, 28514442, 33961781]; NDUFA9 (IntAct/BioGRID) [PMID 19688755, 33961781]; NDUFAF1 (BioGRID) [PMID 33961781]; NDUFAF4 (BioGRID) [PMID 33961781]; NDUFB1 (BioGRID) [PMID 33961781]; NDUFB10 (IntAct/BioGRID) [PMID 19688755, 33961781]; NDUFB11 (IntAct/BioGRID) [PMID 19688755, 28514442, 33961781].
NDUFC2 interacts with NDUFB3 (IntAct/BioGRID) [PMID 19688755, 33961781]; NDUFB5 (IntAct/BioGRID) [PMID 19688755, 28514442, 33961781]; NDUFB6 (BioGRID) [PMID 33961781]; NDUFB7 (IntAct/BioGRID) [PMID 19688755, 33961781]; NDUFB8 (IntAct/BioGRID) [PMID 19688755, 33961781]; NDUFB9 (IntAct/BioGRID) [PMID 19688755, 33961781]; NDUFS1 (IntAct) [PMID 19688755]; NDUFS2 (IntAct) [PMID 19688755]; NDUFS3 (IntAct) [PMID 19688755]; NDUFS4 (IntAct/BioGRID) [PMID 19688755, 33961781]; NDUFS5 (IntAct/BioGRID) [PMID 19688755, 33961781]; NDUFS6 (IntAct/BioGRID) [PMID 19688755, 28514442, 33961781]; NDUFS7 (IntAct/BioGRID) [PMID 19688755, 28514442, 33961781]; NDUFS8 (IntAct) [PMID 19688755]; NDUFV1 (IntAct/BioGRID) [PMID 19688755, 33961781]; NDUFV2 (IntAct/BioGRID) [PMID 19688755, 33961781]; NDUFV3 (IntAct/BioGRID) [PMID 19688755, 33961781]; OGDH (BioGRID) [PMID 31536960]; RAC1 (IntAct/BioGRID) [PMID 31980649]; SCCPDH (BioGRID) [PMID 31536960]; SIDT2 (BioGRID) [PMID 33961781]; SLC18A1 (BioGRID) [PMID 33961781]; SLC18A2 (BioGRID) [PMID 33961781]; SNX25 (BioGRID) [PMID 33961781]; SPPL2B (IntAct/BioGRID) [PMID 28514442, 33961781].
NDUFC2 interacts with TACR1 (IntAct/BioGRID) [PMID 28514442]; TIMMDC1 (IntAct/BioGRID) [PMID 26186194, 28514442, 33961781]; TMEM126B (IntAct/BioGRID) [PMID 26186194, 28514442, 33961781]; TMEM185A (BioGRID) [PMID 33961781]; TSPAN15 (BioGRID) [PMID 33961781]; WBP1 (IntAct/BioGRID) [PMID 26186194, 28514442]; YIPF3 (IntAct/BioGRID) [PMID 28514442].
NDUFC2 is affected by FAD (IntAct) [PMID 14681455, 16756485, 16828051, 24344204, 30030361]; FMN(3-) (IntAct) [PMID 14681455, 16756485, 16828051, 24344204, 30030361]; Fe2S2 iron-sulfur cluster (IntAct) [PMID 14681455, 16756485, 16828051, 24344204, 30030361]; Fe4S4 iron-sulfur cluster (IntAct) [PMID 14681455, 16756485, 16828051, 24344204, 30030361]; iron-sulfur cluster (IntAct) [PMID 14681455, 16756485, 16828051, 24344204, 30030361].
NDUFC2 is in a complex with MT-ND1 (IntAct/CORUM) [PMID 12611891, 14681455, 16756485, 16828051, 24344204, 30030361]; MT-ND2 (IntAct/CORUM) [PMID 12611891, 14681455, 16756485, 16828051, 24344204, 30030361]; MT-ND3 (IntAct/CORUM) [PMID 12611891, 14681455, 16756485, 16828051, 24344204, 30030361]; MT-ND4 (IntAct/CORUM) [PMID 14681455, 15317750, 16756485, 16828051, 24344204, 30030361]; MT-ND4L (IntAct/CORUM) [PMID 12611891, 14681455, 16756485, 16828051, 24344204, 30030361]; MT-ND5 (IntAct/CORUM) [PMID 12611891, 14681455, 15317750, 16756485, 16828051, 24344204 and 1 more]; MT-ND6 (IntAct/CORUM) [PMID 12611891, 14681455, 16756485, 16828051, 24344204, 30030361]; NDUFA1 (IntAct/CORUM) [PMID 12611891, 14681455, 16756485, 16828051, 24344204, 30030361]; NDUFA10 (IntAct/CORUM) [PMID 12611891, 14681455, 16756485, 16828051, 24344204, 30030361]; NDUFA11 (IntAct/CORUM) [PMID 12611891, 14681455, 16756485, 16828051, 24344204, 30030361]; NDUFA12 (IntAct/CORUM) [PMID 12611891, 14681455, 16756485, 16828051, 24344204, 30030361]; NDUFA13 (IntAct/CORUM) [PMID 12611891, 14681455, 16756485, 16828051, 24344204, 30030361]; NDUFA2 (IntAct/CORUM) [PMID 12611891, 14681455, 16756485, 16828051, 24344204, 30030361]; NDUFA3 (IntAct/CORUM) [PMID 12611891, 14681455, 16756485, 16828051, 24344204, 30030361]; NDUFA4 (CORUM) [PMID 12611891, 15317750]; NDUFA5 (IntAct/CORUM) [PMID 12611891, 14681455, 16756485, 16828051, 24344204, 30030361]; NDUFA6 (IntAct/CORUM) [PMID 12611891, 14681455, 16756485, 16828051, 24344204, 30030361]; NDUFA7 (IntAct/CORUM) [PMID 12611891, 14681455, 16756485, 16828051, 24344204, 30030361]; NDUFA8 (IntAct/CORUM) [PMID 12611891, 14681455, 16756485, 16828051, 24344204, 30030361]; NDUFA9 (IntAct/CORUM) [PMID 12611891, 14681455, 16756485, 16828051, 24344204, 30030361]; NDUFAB1 (IntAct/CORUM) [PMID 12611891, 14681455, 15317750, 16756485, 16828051, 24344204 and 1 more]; NDUFB1 (IntAct/CORUM) [PMID 12611891, 14681455, 15317750, 16756485, 16828051, 24344204 and 1 more]; NDUFB10 (IntAct/CORUM) [PMID 12611891, 14681455, 15317750, 16756485, 16828051, 24344204 and 1 more]; NDUFB11 (IntAct/CORUM) [PMID 12611891, 14681455, 15317750, 16756485, 16828051, 24344204 and 1 more]; NDUFB2 (IntAct/CORUM) [PMID 12611891, 14681455, 15317750, 16756485, 16828051, 24344204 and 1 more].
NDUFC2 is in a complex with NDUFB3 (IntAct/CORUM) [PMID 12611891, 14681455, 15317750, 16756485, 16828051, 24344204 and 1 more]; NDUFB4 (IntAct/CORUM) [PMID 12611891, 14681455, 15317750, 16756485, 16828051, 24344204 and 1 more]; NDUFB5 (IntAct/CORUM) [PMID 12611891, 14681455, 15317750, 16756485, 16828051, 24344204 and 1 more]; NDUFB6 (IntAct/CORUM) [PMID 12611891, 14681455, 15317750, 16756485, 16828051, 24344204 and 1 more]; NDUFB7 (IntAct/CORUM) [PMID 12611891, 14681455, 15317750, 16756485, 16828051, 24344204 and 1 more]; NDUFB8 (IntAct/CORUM) [PMID 12611891, 14681455, 15317750, 16756485, 16828051, 24344204 and 1 more]; NDUFB9 (IntAct/CORUM) [PMID 12611891, 14681455, 15317750, 16756485, 16828051, 24344204 and 1 more]; NDUFC1 (IntAct/CORUM) [PMID 12611891, 14681455, 16756485, 16828051, 24344204, 30030361]; NDUFS1 (IntAct/CORUM) [PMID 12611891, 14681455, 16756485, 16828051, 24344204, 30030361]; NDUFS2 (IntAct/CORUM) [PMID 12611891, 14681455, 16756485, 16828051, 24344204, 30030361]; NDUFS3 (IntAct/CORUM) [PMID 12611891, 14681455, 16756485, 16828051, 24344204, 30030361]; NDUFS4 (IntAct/CORUM) [PMID 12611891, 14681455, 16756485, 16828051, 24344204, 30030361]; NDUFS5 (IntAct/CORUM) [PMID 12611891, 14681455, 16756485, 16828051, 24344204, 30030361]; NDUFS6 (IntAct/CORUM) [PMID 12611891, 14681455, 16756485, 16828051, 24344204, 30030361]; NDUFS7 (IntAct/CORUM) [PMID 12611891, 14681455, 16756485, 16828051, 24344204, 30030361]; NDUFS8 (IntAct/CORUM) [PMID 12611891, 14681455, 16756485, 16828051, 24344204, 30030361]; NDUFV1 (IntAct/CORUM) [PMID 12611891, 14681455, 16756485, 16828051, 24344204, 30030361]; NDUFV2 (IntAct/CORUM) [PMID 12611891, 14681455, 16756485, 16828051, 24344204, 30030361]; NDUFV3 (IntAct/CORUM) [PMID 12611891, 14681455, 16756485, 16828051, 24344204, 30030361].